thymocyte
Homo sapiens, Harmonizome dataset TISSUES Text-mining Tissue Protein Expression Evidence Scores

Lymphocyte within the thymus; term usually applied to an immature lymphocyte. (BRENDA Tissue and Enzyme Source Ontology, BTO_0001372)

Set type: tissue
Association: protein-tissue associations from automated text-mining of biomedical literature
Measurement: association by text-mining

Genes (576):
CD4, TRAC, THY1, LCK, IL2, CD48, RAG2, CD5, CD69, CD44, IL7, ZBTB7B, HLA-B, RAG1, CD7, CD8B, CD3G, NOTCH1, SLC6A7, CD247, IL7R, DNTT, CD3D, IL2RA, PTPRC,
AIRE, NR3C1, FOXP3, IL1A, CCL25, CD1A, CD2, TMPO, ADA, LAT, LCP2, BCL11B, CD34, FYN, BCL2L11, FOXN1, IL1B, TCF12, PNP, RASGRP1, ITK, CD1D, LMO2, RUNX3, TP53,
VAV1, ZBTB16, FASLG, TCF3, SATB1, BCL2L1, IL4, TNF, TAL1, CD1B, CD58, LYL1, ANXA5, SRC, OAT, ATM, NT5E, CASP3, GATA3, B2M, PTPRD, PTPN12, DLL1, GIMAP5, JAK3,
CD6, CBL, RUNX1, ID3, PTPN3, PTPN11, LMO1, TLX1, FCER1G, SMARCC1, ITGA6, EOMES, ITGAL, CCR7, PRSS16, BCL2, LY6E, NT5C, HDAC7, TGFB1, LGALS1, BAX, CTLA4, CD38, SLA,
ITGA4, REL, PTCRA, CD53, CD19, LPO, CD1C, CXCL12, DNASE1L3, ICAM1, HLA-E, IL1RN, CARD17P, FN1, H2AC20, CCR5, H2AC18, H2AC19, PSMB11, MYB, TFRC, CD8A, THEMIS, PARP1, LY9,
CD27, CD276, CD1E, ITGA5, XRCC6, AHR, GRB2, GIMAP4, SYK, PLCG1, CSF2, NOTCH3, LTBR, CD99, DHDH, JUN, MECOM, IL6, DNAH8, RORC, CCR9, IL3, CASP8, CD40, KLF10,
FADD, PRF1, B3GAT1, CD40LG, LEF1, NFAT5, EGR3, AKT1, NOTCH4, KLRA1P, RELB, SELL, HLA-A, IRAG2, CCL21, ALB, GFI1, EGR2, NFKBIA, SPN, SOCS1, CD28, DLL4, SLAMF1, ACP3,
NCAM1, EFNB1, CD24, ST3GAL1, MYC, MERTK, CD79A, KLF2, LIG4, TXK, CD200R1L, TNFRSF1A, ZFAT, ITGB2, TNFRSF18, AQR, ERVW-1, KLRB1, EGR1, MED10, SOS2, MMP11, AFF2, GCH1, PAX5,
STK17B, MBP, TCL1A, ETS1, LFNG, NOB1, P2RX7, ALCAM, MGAM, TMEM131L, ADK, PRKDC, CDR1, S1PR1, EGFL8, CRTAM, LGALS3, HLA-DPB1, CNTN5, IFNA1, NFATC1, ITGAM, TLX3, IL2RG, PAXIP1,
CLPS, IKZF2, CCL19, TSLP, MBTPS1, LIG1, TMSB4X, CCR8, LY75, CD81, CALM3, CDR2, CALM2, CALM1, CD8B2, RBPJ, LIG3, KITLG, DLK1, SPIB, GNG8, PIGN, PRKD1, CDK2, PRL,
RAC1, FOS, H3-7, CCL13, H3-3A, H3-3B, DPT, INS, RAC3, SLAMF6, CD86, SH2D1A, PHF2, VIP, APAF1, PKM, CD3E, CHODL, CD80, NPS, PAX2, EPHB2, NOTCH2, SLF1, HNF4A,
NKAP, NFKBID, TARP, SLC25A19, CD22, CD37, BCR, VIPR1, PLXND1, ODC1, HIVEP3, TSC22D3, LGALS7, DGKA, POLR1D, ITPKB, HOXD9, PIK3CD, AOC3, MCM8, PTPRCAP, ALPG, ALPL, APEX2, RWDD1,
CCL22, ALPP, SHCBP1, POMC, TCL1B, NOTCH2NLA, ID2, TMEM109, CAMLG, NCAPH2, PTPN6, LAT2, IFNG, HSD17B10, H2AX, RAC2, SP8, CDKN2A, SNED1, TSPO, CASP9, SOS1, CENPV, LYZ, DCK,
MPZL2, PLA2G1B, HOXA9, NUP214, TNFRSF1B, EFNB2, HNRNPCL1, LSP1, RASGRP4, AIFM1, HIVEP2, PCNA, CANX, LTA, PIGT, HOXA3, JAG1, DGUOK, EPHB6, STAT6, MRPL38, PRRG2, SOD2, OXA1L, GOSR2,
CHL1, KRT5, IL5, LARS2, DPP4, GZMB, ITGAE, CAT, MDM2, IRF1, CD33, HLX, CASP6, GLI2, NR2C2, ZBTB1, CCL4L2, IKZF1, FGF7, TBX21, PTEN, CCL4L1, ZHX2, SH3KBP1, ICOS,
CSN1S1, ELK4, IGF1, EDA, SIGLEC10, SST, GFI1B, MNX1, RAB12, RAPGEF1, CD9, ITM2A, ENDOU, SP3, IL15, MAML1, RELA, LAG3, CCL17, OXGR1, GIN1, DDIT4, TSPAN1, CD84, TPT1,
TMEM102, VIPR2, TGM4, NR4A1, BST1, NEURL1B, ENDOG, PAK2, CABIN1, SERPINA4, HRAS, ALYREF, LGALS9, APOH, RP9, CTSW, PKLR, CD5L, KLF13, GYPE, HDAC9, MEF2D, RMI2, EPHB3, ITPR3,
ST3GAL2, CYP1A1, GJB6, HECA, BPIFB2, GIMAP7, FNBP4, CTCF, FLT3, PPP2R3C, MRPL3, CXCL9, MAPK14, CAMK4, BCL2L14, IGSF3, PRLR, DNTTIP1, CD244, GIT2, SH2D2A, DUSP5, CCL4, IL10, BMI1,
PERP, MFGE8, ATP5F1E, CCND1, VCAM1, CCR3, LGALS8, JAK1, HLA-DRB1, SLC46A2, GIMAP6, TK1, ITPR1, KRT8, MAP2K4, AR, CDKN1A, TNFSF10, H2BC4, H2BC7, CT45A1, BCL2A1, HMMR, SMPD2, DROSHA,
VIL1, TEC, CADM1, HCST, SIRPA, LRRC8A, A3GALT2, MARS1, CREB1, GIMAP8, TRAF6, CSK, SMO, CD320, CD46, DAP, CXCR4, KRT14, CD47, HK1, PBX3, ARL4C, ITGA2, TCF7, UCP1,
RASGRP3, PALLD, WAS, NQO2, WNT4, PTPN2, PTPRK, DHX32, SIAH1, P2RX1, PGM3, JAG2, SRF, CRKL, CTSC, TGFB2, JAK2, CACYBP, GAPVD1, NGF, TRIAP1, CYLD, DNAJC14, RAD21, IL17A,
AKTIP, LMNB1, NUP98, TTC7A, HHEX, PTPRJ, CCND3, EIF4EBP2, ITM2C, BCL11A, PFKM, SMARCE1, NMT1, COXFA4, AIG1, CDC42, HYI, HOXC4, SOX13, MFRP, TOP1, MNT, HOXA10, KLRC1, NIT1,
SMPD1, CHD4, NELFCD, BATF, PBX2, H2BC18, H2BC26, SLC3A2, H2BC9, JDP2, H2BC5, B4GALNT1, STAT5B, H2BC1, CR2, DICER1, CALCA, JMJD6, PBX1, SEMA3E, CHEK1, CIITA, CREM, GZMA, MTOR,
TF
